abnormal skin appearance
Mus musculus (genes given as human orthologs), Harmonizome dataset MPO Gene-Phenotype Associations

anomaly in the visual aspect of the skin (Mammalian Phenotype Ontology, MP_0009931)

Link: http://www.informatics.jax.org/searches/Phat.cgi?id=MP:0009931
Set type: phenotype
Association: gene-phenotype associations from phenotyping studies of knockout mice
Measurement: association by various assays depending on phenotype

Genes (340):
ABCA12, AEBP1, AGO2, AHR, AIP, AKT1, ALAS2, ALOX12B, ANGPT2, ANK1, APOE, AQP2, ARAP3, ARID3A, ASPRV1, ASS1, ATE1, ATOX1, AVPR2, B4GALT1, BHLHE22, BIRC6, BLM, BLMH, BRD1,
C8orf44-SGK3, CACNA1S, CASK, CASP14, CBFB, CBS, CCBE1, CDH1, CDH5, CEBPA, CEBPB, CERS3, CHD2, CHUK, CLDN1, CLDN7, CLIC4, COL17A1, COL3A1, COL5A2, COL7A1, CREBBP, CRIM1, CRKL, CST6,
CTSE, CTSV, CUL4B, CYP7A1, DBT, DCN, DEGS1, DGAT1, DGAT2, DLGAP3, DPT, DSC1, DSG3, DSG4, DST, E2F2, E2F4, EBP, EDARADD, EFEMP1, ELOA, ELOVL1, ELOVL4, ELP1, EN1,
EPO, ERCC2, ERN1, ERP44, ERRFI1, F2, F3, F5, FADS2, FAS, FBLN5, FBN1, FBXO45, FBXW7, FERMT3, FES, FGF10, FGF9, FGFR2, FKBP1A, FLG, FN1, FOXN1, FOXP3, FRAS1,
FREM1, FREM2, FSHR, FST, GATA1, GATA4, GBA1, GFI1B, GLI3, GNA13, GNAS, GRHL3, GRIP1, GRK2, GSC, GTF2IRD1, HAP1, HK1, HLX, HOXB4, HOXB8, HR, HSD3B7, HSPA5, ICMT,
IFNE, IGF1R, IKBKG, IKZF1, IL1RN, IL36RN, ILK, IRF2, IRF6, ITGA6, ITGB1, ITGB2, ITGB4, JAK1, JAK2, JMJD6, JUP, KAT6A, KCNJ1, KDF1, KEAP1, KIT, KITLG, KLF1, KLF6,
KRAS, KRT1, KRT10, KRT14, KRT16, KRT2, KRT9, KSR1, LAMA3, LAMA4, LAMB3, LAMC2, LBR, LDLR, LHX2, LIG1, LMF1, LMNA, LMO2, LMO4, LMX1A, LORICRIN, LOXL1, LPL, LRIG1,
LSR, LUM, MAEA, MAP2K4, MAP3K11, MAPK14, MAPK7, MDM4, MECP2, MED31, MEFV, MEIS1, MGAT1, MIR205, MMP14, MORF4L1, MPZL3, MTA1, MTA2, MYB, MYBL1, MYH11, NAGLU, NCF1, NCOA6,
NCOR1, NEIL1, NF1, NFATC1, NFE2, NFE2L1, NFKBIA, NFKBIZ, NPM1, NPRL3, NSDHL, NTRK1, OED, OTC, P4HA1, PAK4, PAXIP1, PBX1, PCCA, PCK1, PDCD10, PDGFC, PDGFRB, PDPN, PDS5B,
PIK3CG, PINX1, PKD1, PKNOX1, PKP3, PLAGL1, PLCB3, PLEC, PLK2, PLOD3, PLVAP, PNPLA6, POLB, PORCN, POU2F1, POU3F2, PPIB, PPM1D, PPP1R15B, PRDM6, PRDM8, PRKDC, PROS1, PRSS8, PSEN1,
PSTPIP2, PTCH2, PTGER4, PTGES3, PTPN6, PTPRB, RAF1, RAG1, RAPGEF2, RARG, RASA3, RASIP1, RB1, RB1CC1, RBL1, RECQL4, RELB, RHBDF1, RUNX1T1, RXRA, RYR1, SCD, SCG5, SCN11A, SCNN1G,
SENP1, SFN, SHANK3, SHARPIN, SLC11A2, SLC19A1, SLC20A1, SLC25A37, SLC27A4, SLC30A4, SLC39A2, SLC40A1, SLC4A1, SLC4A4, SLITRK5, SMAD7, SNAP25, SOCS3, SOD2, SP6, SPEN, SPINK5, SPTA1, ST14, STAT6,
TAB2, TAL1, TBK1, TBXT, TCF15, TCF21, TFAP2B, TFPI, TFRC, TGM1, TLL1, TMOD3, TMPRSS6, TNF, TNIP1, TNRC6A, TOM1L2, TP53, TP63, TPH1, TRAF6, TRIM71, TRPV3, TSC1, TSC2,
TTC7A, TULP3, TWIST2, WNT7A, XBP1, XIRP2, XPA, YBX1, YY1, ZDHHC13, ZFP36L2, ZFPM1, ZFPM2, ZMIZ1, ZNF148
